adenylate cyclase activity (GO:0004016)
Mus musculus, miEAA, GO Annotations indirect mature

microRNAs (22):
mmu-miR-34b-5p, mmu-miR-7b-5p, mmu-miR-133a-3p, mmu-miR-683, mmu-miR-3085-3p, mmu-miR-26a-5p, mmu-miR-9-5p, mmu-miR-24-3p, mmu-miR-207, mmu-miR-187-3p, mmu-miR-346-5p, mmu-miR-3064-5p, mmu-miR-142a-3p, mmu-miR-182-5p, mmu-miR-223-3p, mmu-miR-324-3p, mmu-miR-3098-3p, mmu-miR-425-5p, mmu-miR-19b-3p, mmu-miR-149-5p, mmu-miR-136-5p, mmu-miR-181a-5p
